N-acetyltransferase activity
Drosophila melanogaster, Gene Ontology annotations

Catalysis of the transfer of an acetyl group to a nitrogen atom on the acceptor molecule.

Identifier: GO:0008080
Parent terms: is a acetyltransferase activity
Child terms with annotated genes: aralkylamine N-acetyltransferase activity (8); arylamine N-acetyltransferase activity (1); diamine N-acetyltransferase activity (1); glucosamine 6-phosphate N-acetyltransferase activity (1); heparan-alpha-glucosaminide N-acetyltransferase activity (1); protein N-acetyltransferase activity (27); tRNA cytidine N4-acetyltransferase activity (1); mRNA cytidine N-acetyltransferase activity (1); 18S rRNA cytidine N-acetyltransferase activity (1)
Aspect: molecular function
Evidence codes: IBA biological aspect of ancestor; IEA electronic annotation; ISM sequence model; ISS sequence or structural similarity; NAS non-traceable author statement

Genes annotated directly (7):
- Mnat9 (microtubule-associated Nat9): enables, IEA
- CG18542 (uncharacterized protein): enables, IEA; IBA
- l(1)G0020 (lethal (1) G0020): enables, IEA
- CG4210 (uncharacterized protein): enables, IBA; IEA
- san (separation anxiety): enables, ISS; ISM PMID:14653991
- CG32939 (uncharacterized protein): enables, IEA; IBA
- Naa80 (N(alpha)-acetyltransferase 80): enables, IEA

Genes annotated directly: enables, IBA (11):
- AANATL2 (Arylalkylamine N-acetyltransferase-like 2)
- AANATL3 (Arylalkylamine N-acetyltransferase-like 3)
- AANATL4 (Arylalkylamine N-acetyltransferase-like 4)
- AANATL5 (Arylalkylamine N-acetyltransferase-like 5)
- AANATL6 (Arylalkylamine N-acetyltransferase-like 6)
- AANATL7 (Arylalkylamine N-acetyltransferase-like 7)
- AgmNAT (Agmatine N-acetyltransferase)
- CG17375 (uncharacterized protein)
- CG31248 (uncharacterized protein)
- CG31493 (uncharacterized protein)
- speck (speck)

Complexes and other annotated entities (1):
- Elongator holoenzyme complex: enables, NAS PMID:36302967

Further genes annotated to more specific terms (26):
mof, Taf1, Hat1, Naa30B, Naa40, vnc, Gcn5, Naa30A, Ada2b, lky, enok, CG31730, nej, Tip60, Atac2, TfIIB, Hgsnat, Naa20B, Naa20A, CG1894, Atat, Elp3, Naa60, chm, Gnpnat,
eco
